bHLH transcription factor binding (GO:0043425)
Mus musculus, miEAA, GO Annotations indirect mature

microRNAs (98):
mmu-miR-7a-5p, mmu-miR-466m-3p, mmu-miR-467g, mmu-miR-466b-3p, mmu-miR-344f-3p, mmu-miR-590-3p, mmu-miR-681, mmu-miR-202-5p, mmu-miR-124-5p, mmu-miR-6940-3p, mmu-miR-200a-3p, mmu-miR-466p-3p, mmu-miR-181a-5p, mmu-miR-340-5p, mmu-miR-292a-5p, mmu-miR-3473c, mmu-miR-3097-3p, mmu-miR-34a-5p, mmu-miR-6901-3p, mmu-miR-2861, mmu-miR-369-3p, mmu-miR-19b-3p, mmu-miR-3085-3p, mmu-miR-136-5p, mmu-miR-124-3p,
mmu-miR-140-5p, mmu-miR-466c-3p, mmu-miR-466i-3p, mmu-miR-186-5p, mmu-miR-362-3p, mmu-miR-335-3p, mmu-miR-717, mmu-miR-290a-5p, mmu-miR-374b-5p, mmu-miR-9-5p, mmu-miR-132-3p, mmu-miR-329-3p, mmu-miR-202-3p, mmu-miR-27b-3p, mmu-miR-190a-5p, mmu-miR-466o-3p, mmu-miR-129-2-3p, mmu-miR-467f, mmu-miR-129-5p, mmu-miR-182-5p, mmu-miR-199a-5p, mmu-miR-211-5p, mmu-miR-466q, mmu-miR-7b-5p, mmu-miR-142a-3p,
mmu-miR-206-3p, mmu-miR-3082-3p, mmu-miR-712-5p, mmu-miR-23b-5p, mmu-miR-3065-5p, mmu-miR-324-3p, mmu-miR-129-1-3p, mmu-miR-343, mmu-miR-337-3p, mmu-miR-29b-3p, mmu-miR-149-5p, mmu-miR-3470b, mmu-miR-410-3p, mmu-miR-204-5p, mmu-miR-26a-5p, mmu-miR-466f-3p, mmu-miR-338-3p, mmu-miR-344d-3p, mmu-miR-301b-3p, mmu-miR-421-3p, mmu-miR-344e-3p, mmu-miR-5135, mmu-miR-24-3p, mmu-miR-5101, mmu-miR-145a-5p,
mmu-miR-138-5p, mmu-miR-195a-5p, mmu-miR-22-3p, mmu-miR-217-5p, mmu-miR-23a-3p, mmu-miR-7685-5p, mmu-miR-335-5p, mmu-miR-27a-3p, mmu-miR-3087-3p, mmu-miR-34c-5p, mmu-miR-3064-5p, mmu-miR-221-3p, mmu-miR-3099-3p, mmu-miR-146b-5p, mmu-miR-20a-5p, mmu-miR-377-3p, mmu-miR-155-5p, mmu-miR-455-3p, mmu-miR-669c-3p, mmu-miR-23b-3p, mmu-miR-1969, mmu-miR-17-5p, mmu-miR-133a-3p
